microtubule motor activity
Candida dubliniensis CD36, Gene Ontology annotations

A motor activity that generates movement along a microtubule, driven by ATP hydrolysis.

Identifier: GO:0003777
Synonyms: ATP-dependent microtubule motor activity
Parent terms: is a cytoskeletal motor activity; is a polypeptide conformation or assembly isomerase activity; is a ATP-dependent activity
Aspect: molecular function
Evidence codes: IEA electronic annotation

Genes annotated directly: enables, IEA (5):
- CD36_01960 (uncharacterized protein)
- KAR3 (Kar3p)
- KIP2 (Kip2p)
- KIP3 (tubulin-dependent ATPase)
- KIP4 (Kip4p)
